Python sebae: curated Gene Ontology annotations
Source: UniProt-GOA
Evidence codes: ISS sequence or structural similarity

mitochondrial inner membrane (cellular component, GO:0005743)
- MT-CYB (Cytochrome b): located in, ISS
